# hsa-miR-4664-3p

Organism: Homo sapiens
Source: Harmonizome dataset TargetScan Predicted Conserved microRNA Targets
Set type: microRNA
Association: target gene-microRNA associations predicted using conserved miRNA seed sequences
Measurement: association by computational motif search

Genes (10):
- SLC39A7 (solute carrier family 39 member 7)
- BBC3 (BCL2 binding component 3)
- KANSL1 (KAT8 regulatory NSL complex subunit 1)
- CACNA1C (calcium voltage-gated channel subunit alpha1 C)
- NRXN2 (neurexin 2)
- ISOC2 (isochorismatase domain containing 2)
- DYRK2 (dual specificity tyrosine phosphorylation regulated kinase 2)
- INPPL1 (inositol polyphosphate phosphatase like 1)
- PRSS8 (serine protease 8)
- SP1 (Sp1 transcription factor)

Link: http://www.targetscan.org/cgi-bin/targetscan/vert_70/targetscan.cgi?mirg=hsa-miR-4664-3p
